DYRK2
Homo sapiens, Harmonizome dataset Pathway Commons Protein-Protein Interactions

dual-specificity tyrosine-(Y)-phosphorylation regulated kinase 2. DYRK2 belongs to a family of protein kinases whose members are presumed to be involved in cellular growth and/or development. The family is defined by structural similarity of their kinase domains and their capability to autophosphorylate on tyrosine residues. DYRK2 has demonstrated tyrosine autophosphorylation and catalyzed phosphorylation of histones H3 and H2B in vitro. Two isoforms of DYRK2 have been isolated. The predominant isoform, isoform 1, lacks a 5' terminal insert. [provided by RefSeq, Jul 2008] (NCBI Entrez Gene Database, 8445)

Link: http://www.ncbi.nlm.nih.gov/gene/8445
Set type: interacting protein
Association: protein-protein associations from low-throughput or high-throughput protein-protein interaction data
Measurement: association by data aggregation

Genes (54):
- DPYSL2 (dihydropyrimidinase like 2)
- UBR5 (ubiquitin protein ligase E3 component n-recognin 5)
- NR1I2 (nuclear receptor subfamily 1 group I member 2)
- RPL18 (ribosomal protein L18)
- TP53 (tumor protein p53)
- DDB1 (damage specific DNA binding protein 1)
- HSP90AA1 (heat shock protein 90 alpha family class A member 1)
- RPA1 (replication protein A1)
- RPLP0 (ribosomal protein lateral stalk subunit P0)
- SIAH2 (siah E3 ubiquitin protein ligase 2)
- DYRK4 (dual specificity tyrosine phosphorylation regulated kinase 4)
- MDM2 (MDM2 proto-oncogene)
- H2BC21 (H2B clustered histone 21)
- APP (amyloid beta precursor protein)
- DCAF7 (DDB1 and CUL4 associated factor 7)
- DPYSL3 (dihydropyrimidinase like 3)
- ATM (ATM serine/threonine kinase)
- DLST (dihydrolipoamide S-succinyltransferase)
- NPM1 (nucleophosmin 1)
- H3-3A (H3.3 histone A)
- DAW1 (dynein assembly factor with WD repeats 1)
- HSPA8 (heat shock protein family A (Hsp70) member 8)
- EIF4EBP1 (eukaryotic translation initiation factor 4E binding protein 1)
- H3-4 (H3.4 histone, cluster member)
- HSPA5 (heat shock protein family A (Hsp70) member 5)
- RPL4 (ribosomal protein L4)
- PCMT1 (protein-L-isoaspartate (D-aspartate) O-methyltransferase)
- CARHSP1 (calcium regulated heat stable protein 1)
- XPNPEP3 (X-prolyl aminopeptidase 3)
- SLC25A3 (solute carrier family 25 member 3)
- HSP90AB1 (heat shock protein 90 alpha family class B member 1)
- HNRNPU (heterogeneous nuclear ribonucleoprotein U)
- PDHB (pyruvate dehydrogenase E1 subunit beta)
- TERT (telomerase reverse transcriptase)
- RB1CC1 (RB1 inducible coiled-coil 1)
- RAD54B (RAD54 homolog B)
- HSPA6 (heat shock protein family A (Hsp70) member 6)
- RPL7 (ribosomal protein L7)
- TUBA1C (tubulin alpha 1c)
- SSBP2 (single stranded DNA binding protein 2)
- DCAF1 (DDB1 and CUL4 associated factor 1)
- RBMXL2 (RBMX like 2)
- UBC (ubiquitin C)
- FSBP (fibrinogen silencer binding protein)
- DAP3 (death associated protein 3)
- RPL7A (ribosomal protein L7a)
- MAPT (microtubule associated protein tau)
- RPS2 (ribosomal protein S2)
- MAP3K10 (mitogen-activated protein kinase kinase kinase 10)
- CRMP1 (collapsin response mediator protein 1)
- HSPA1B (heat shock protein family A (Hsp70) member 1B)
- TUBA3C (tubulin alpha 3c)
- KATNA1 (katanin catalytic subunit A1)
- TTN (titin)
